# PMC10042887-41419 2023 5742 MOESM3 ESM.xlsx-Table S3-Table S3 Differently Expressed Genes In HOXB3 Vs HOXB3- aPCA HOXB3

Organism: Homo sapiens
Source: Enrichr library Rummagene transcription factors
Set type: gene sets mined from supplementary tables of open-access papers
Resource: https://rummagene.com/

Genes (429):
A1BG, ABCC3, ABO, ACP7, ACSF2, ADAD2, ADGRG5, ADGRG6, ADRA2C, AGBL2, AGER, AIFM3, AJUBA, ALDH1L1, ALDH3A1, ALS2CL, AMY1A, AMY1B, AMY1C, AMY2A, AMY2B, ANO9, ANXA8, ANXA8L1, APOBEC3B,
APOBEC3D, APOBEC3F, APOBEC3G, APOBEC3H, ARHGAP22, ASCL2, ASCL3, ATAD3A, ATAD3B, ATAD3C, ATP6V0A4, ATP6V0D2, ATP6V1B1, ATP6V1C2, ATP6V1G3, B3GNT8, BATF, BCL11A, BDNF, BMP7, BNC1, BNIPL, CA14, CALCA, CALML3,
CAPG, CAPN12, CAPNS2, CARTPT, CCDC60, CCK, CCN6, CCNJL, CCR1, CCR3, CD164L2, CD177, CD207, CDCA3, CDH22, CDHR1, CDX2, CEACAM1, CEACAM5, CEACAM6, CEACAM7, CEL, CERS3, CES4A, CFB,
CFC1, CFC1B, CFTR, CGB1, CGB2, CGB3, CGB5, CGB7, CGB8, CHGA, CHP2, CHST2, CLCA2, CLCA4, CLCNKA, CLCNKB, CLDN1, CLEC4F, CLIC3, CLXN, CNFN, CNTNAP3, CNTNAP3B, CNTNAP3C, COL17A1,
COL22A1, COL23A1, COL27A1, COL7A1, COX6B2, CP, CPA6, CPLX3, CPNE6, CRIP3, CRYBG2, CSTA, CXCL1, CXCL14, CXCL2, CXCL3, CXCL5, CXCL6, CXCR2, CYP24A1, CYP2S1, CYP2W1, CYP3A43, CYP3A5, CYP4B1,
DACT2, DEFB1, DKK1, DLEC1, DLK2, DMBT1, DMKN, DNAH11, DNAJB13, DRC11, DSC3, DSG3, DUOX1, DUOX2, DUOXA1, DUOXA2, DUSP15, EDAR, ENHO, EPHX3, ERN2, FAM167A, FAT2, FER1L5, FGF20,
FGF3, FGF4, FLRT3, FOLR1, FOXA3, FOXE1, FOXI1, FOXQ1, FUT2, FUT2BP, GABRE, GABRP, GABRQ, GALNT5, GALNT9, GATA3, GDNF, GDPD3, GGT6, GIPR, GJB3, GJB4, GJB5, GNB3, GPR15LG,
GPR87, GPRC6A, GPX2, GSDMD, GSTP1, HAP1, HCAR2, HCAR3, HES5, HOXD10, HOXD11, HPDL, HR, HS3ST6, HSD17B13, HSD17B2, ID1, IFNE, IL10, IL34, INAVA, INKA1, INSRR, ISM2, ITGB4,
ITGB6, ITPRIPL1, JAKMIP1, KCNH3, KCNJ1, KCNJ15, KCNN4, KCNS1, KIAA1210, KLC3, KLK1, KLK10, KLK5, KLKB1, KLRC1, KLRC4, KRT13, KRT14, KRT17, KRT19, KRT23, KRT7, L3MBTL4, LAMB3, LCN15,
LGALS7, LGALS7B, LHB, LIME1, LIX1, LRRC24, LTF, LURAP1, LY6D, LY6G6D, LY6H, MAB21L4, MACC1, MAPK15, MAT1A, MMP10, MMP12, MMP2, MROH7, MSLN, MSMB, MST1R, MUC1, MUC15, MUC16,
MUC20, MUC4, MUC5B, MYCN, NCAM1, NCCRP1, NEFH, NELL1, NELL2, NEU4, NINL, NKX2-8, NLRP9, NPFF, NPY4R, NPY4R2, NRCAM, NRXN3, NTF4, NTN4, NXPE4, NXPH3, NYNRIN, OLFM4, OR7A10,
OR7A17, OR7C1, OR7C2, PADI3, PAK5, PALM3, PBX4, PCDH8, PCP4L1, PGGHG, PHYHIP, PIGR, PIK3C2G, PIP5KL1, PLA2G2F, PLA2G3, PLA2G4D, PLAC8, PLCH2, PLLP, PON3, POU5F1, POU5F1B, PRODH, PROM1,
PRSS16, PRSS50, PSAT1, PSG1, PSG3, PSG4, PSG6, PSG7, PSG8, PSG9, PYCARD, QRFPR, RAPGEFL1, RASSF10, RHBDL2, RHBDL3, RIN1, RNF39, ROBO3, ROR2, RPE65, RTP4, RUFY4, S100A14, S100A2,
S1PR5, SACK1A, SACK1B, SALL3, SCG2, SCGB1A1, SCGB2A1, SCGB2A2, SCGB3A1, SCNN1A, SCNN1B, SCNN1G, SDC1, SEMA3F, SEMA5A, SEMA6B, SERPINB11, SERPINB13, SERPINB3, SERPINB4, SERPINB5, SERPINF2, SFN, SLC14A1, SLC16A5,
SLC1A6, SLC22A3, SLC2A5, SLC2A9, SLC34A2, SLC38A11, SLC4A11, SLC4A9, SLC52A1, SLC52A2, SLC6A16, SLC8A2, SLITRK2, SNAP91, SOX2, SOX9, SP8, SPATA18, SPINK5, SPTSSB, SSTR5, ST6GALNAC2, STAC2, SV2C, SVOPL,
SYT14, SYT15, SYT15B, SYT7, TEKT2, TF, TFCP2L1, TG, TGM5, TMEM139, TMPRSS11D, TMPRSS3, TMPRSS4, TMPRSS6, TNFRSF25, TNS4, TP63, TP73, TPRG1, TREH, TRIM17, TRIM29, TRIM31, TRO, TRPM5,
UCN2, UCN3, UGT1A6, UPK1A, UPK3B, UPK3BL1, USH1G, VGLL1, VSIG2, VSNL1, VTCN1, WDR49, WDR72, WDR86, WFDC2, WIF1, WNT11, WNT3A, WNT6, WNT7A, XAF1, ZFP57, ZFR2, ZNF296, ZNF488,
ZNF683, ZNF711, ZNF750, ZSCAN4

Study: PMC10042887
